Organism: Homo sapiens
Source: KEA3, GTEx.coexp library
Content: genes co-expressed with the kinase across GTEx samples

Co-expressed genes (300):
PAK3, SUGP1, PABPC1L2A, SPATA13, CELF3, ARK2C, SYP, GALNTL6, DENND6B, KLHDC3, ARFGEF3, DIABLO, SLC9A5, OR5AK2, SPOCK2, TRPC7, FAM222A, KCNQ2, SLC6A17, CXXC4, TMEM130, CCDC181, ANKRD54, NYAP1, SEZ6L2,
NOX5, SPATA2, PNMA8A, TCEA2, ATP6AP1, TRIM17, AP3B2, VWA5B2, NGB, BEX5, PIN1, RALYL, GTF2F1, ANGEL1, PENK, C1QB, ARHGAP33, AHI1, CACNA1B, KIF3A, SCG5, CLSTN3, MANEAL, C1QA, RND2,
NAP1L5, STAB2, CHGB, FBLL1, RPS6KL1, TMEM175, LINC01574, GRIPAP1, UCHL1, CPT1C, KLHDC10, FAM169A, TDRKH, CYB561, KIF3B, CALHM6, TLCD3B, MIR9-3HG, CAMK2N2, RUBCN, PHOX2B, GPR19, LINC02347, CALM2, DDX25,
ELAVL4, BEGAIN, VCAM1, RWDD2A, NPY, ICA1, CCDC184, PHOX2A, TLX1NB, TCEAL5, TLX2, ATP6V0A1, TMEM196, CELF4, GDPD1, SYT16, CHID1, ZFR2, GDAP1, NRG4, TMEM163, SEC11C, MIR1224, FEV, PITPNM3,
RETREG2, NALF1, CTBP1, AP3D1, FAM216A, HAR1B, DBH, ABHD8, BRF1, KLHDC9, VAMP2, EVL, ETV5, TERF2IP, MEG9, DISP3, ZNF821, LINC00682, CTRC, RHBDD2, CHD5, TUBB3, GDPD5, GRIK5, BRSK2,
CD5L, KCTD13, TEX14BP, BSCL2, IQCE, CDC7, AP2A2, SARAF, SCNN1D, RFX6, LINC01470, INSM2, ZSCAN1, DCTN1, MAP7D2, RAB3C, GPHA2, RNFT2, LRRC73, LINC02610, EMID1, TPH2, PHYHIPL, DNAJC5, ERICH3,
EVI5L, TBC1D30, SLC2A11, SLC4A8, GRB10, PDXK, RHBDD3, PRKCZ, KNCN, PTPRN2, SLC6A2, ATG13, NME5, STMN3, FAM153A, SLC38A11, ANKRD19P, INPP5F, NDRG4, PTPRN, MEI4, NPM2, NEURL1-AS1, CFAP91, SRSF12,
BEX1, SCG2, TLX1, NSG1, SMIM18, CARTPT, RET, NUDT11, EML6, SLC25A22, KRT222, TMEM63C, ATP8A2, AZIN2, MAP6, CCM2L, CDK20, DZIP1, TAGLN3, UBE2Q1, MAGEH1, KLHL35, NOL4, UNC79, NUDT10,
TMEM198, CHRNB4, ACOT7, SV2A, PPM1E, GRASLND, SYNJ1, FAM153CP, WDR97, DRGX, IFT20, SPSB4, PWWP3A, PNMT, ZFHX2, TAFA3, SNAPC4, POMT1, KCNC4, CADPS, UNC80, EXOC3L1, SYNGR3, HPRT1, VGF,
SPAG4, TRIM37, LHFPL4, FBXW12, SCAMP5, P4HTM, TEX11, FAM135B, BEX2, TMEM179, SEZ6L, PODXL2, SNTG1, TMEM229B, ACKR5, PARD6A, RTL1, CEP15, HACD3, FRS3, FAM163A, DPP10-AS1, ALK, WSCD1, CDK5R2,
NECAP1, SYT5, GDPD2, GABRG3, CEP164, CNNM1, KIF17, EPB41L3, NPBWR2, TPBGL, LINC02461, LINC02138, ARHGDIG, B9D1, MSI1, ANKDD1A, SLC18A1, CHRNB2, NRCAM, FAM87A, FAM153B, ELAVL2, RELL2, ATP6V1A, CHRNA7,
PNMA3, RABL6, NR5A1, CXCL13, DZIP3, KAZN, TH, CHRNA3, GRIK1, REXO1, VASH1-AS1, MLST8, ABCB9, ATP1A3, GNL1, CHGA, ECE2, TCEAL6, INA, C6orf62, KCNG4, ZFYVE27, ATP13A2, SPIC, BTRC

Kinase: EPHA8 (EPH receptor A8)
